ribonucleoside diphosphate catabolic process
Macaca mulatta, Gene Ontology annotations

The chemical reactions and pathways resulting in the breakdown of a ribonucleoside diphosphate, a compound consisting of a nucleobase linked to a ribose sugar esterified with diphosphate on the sugar.

Identifier: GO:0009191
Synonyms: ribonucleoside diphosphate breakdown; ribonucleoside diphosphate catabolism; ribonucleoside diphosphate degradation
Parent terms: is a nucleoside diphosphate catabolic process; is a ribonucleoside diphosphate metabolic process
Child terms with annotated genes: purine ribonucleoside diphosphate catabolic process (41); pyrimidine ribonucleoside diphosphate catabolic process (3)
Aspect: biological process
Evidence codes: IEA electronic annotation

Genes annotated directly (3):
- ENTPD3 (ectonucleoside triphosphate diphosphohydrolase 3): involved in, IEA
- NUDT5 (nudix hydrolase 5): involved in, IEA
- ENTPD8 (ectonucleoside triphosphate diphosphohydrolase 8): involved in, IEA

Further genes annotated to more specific terms (43):
PGAM1 PFKP HK1 A0A1D5R147 NT5E LOC696959 ENTPD5 pgi HKDC1 PFKM ENTPD4 PGAM2 PGK2 PARP6 GCK LOC704249 GAPDH BPGM ADPGK AMPD3 PKLR PKM ALDOB ENO3 NUDT18
UCP2 TPI1 LOC710798 PFKFB2 ALDOC HK3 ALDOA LOC714548 ENO4 PGK1 ENO1 PFKL ENTPD7 ENO2 GAPDHS HK2 GPI LOC694593
